Organism: Homo sapiens
Source: Enrichr library Virus-Host PPI P-HIPSTer 2020
Set type: human proteins that interact, or are predicted to interact, with a virus or viral protein
Resource: http://phipster.org/

Genes (9):
GGA3 GGA1 GGA2 AP2A2 AP1G2 AP2B1 AP1G1 AP2A1 AP1B1

Gene list: Human parainfluenza virus 2 Large protein (gene: L)
